# D-type glycerophospholipase activity

Organism: Candida tropicalis MYA-3404
Source: Gene Ontology annotations
Aspect: molecular function
Evidence codes: IEA electronic annotation

A glycerophospholipase activity that cleaves the second phosphodiester bond between the phosphate and phospholipid, releasing a phosphatidic acid.

Genes annotated directly (1):
- PLD1 (phospholipase D): enables, IEA

Further genes annotated to more specific terms (1):
- CTRG_04313 (N-acetylphosphatidylethanolamine-hydrolyzing phospholipase D)

Identifier: GO:0004630
Synonyms: D-type phospholipase activity; phospholipase D activity
Parent terms: is a glycerophospholipase activity; is a phosphoric diester hydrolase activity
Child terms with annotated genes: N-acylphosphatidylethanolamine-specific phospholipase D activity (1)
